immunodeficiency-centromeric instability-facial anomalies syndrome 2
Danio rerio, Alliance of Genome Resources disease annotations

An immunodeficiency-centromeric instability-facial anomalies syndrome characterized by autosomal recessive inheritance, facial dysmorphism, immunoglobulin deficiency resulting in recurrent infections, and mental retardation that has material basis in homozygous or compound heterozygous mutation in the ZBTB24 gene on chromosome 6q21.

Identifier: DOID:0090009
Synonyms: ICF2; ICF syndrome 2; IMMUNODEFICIENCY-CENTROMERIC INSTABILITY-FACIAL ANOMALIES SYNDROME TYPE 2
Parent terms: is a immunodeficiency-centromeric instability-facial anomalies syndrome
Evidence codes: IEA electronic annotation

Associated genes (1):
- zbtb24 (zinc finger and BTB domain containing 24): implicated via orthology, IEA based on ZBTB24 (Hsa)
